# HOXA4 (homeobox A4)

Organism: Homo sapiens
Source: ChEA3 tissue library, innate immunity
Content: genes co-expressed with the factor in samples of this tissue

Co-expressed genes (300):
OR52M1, EVX1, OR4K17, MTCO2P3, OR5D14, OR1S1, CTD-2195M18.2, OR2X1P, RP11-70K10.2, CTD-3233P19.7, RP11-526K21.2, RPS27P22, HMGN2P30, RP11-760D2.12, NDUFA5P3, RP11-562A8.1, AC010086.1, AC009945.4, AC016694.2, SLC25A15P3, RP5-892G5.2, NACAP7, ZNF705B, CYMP, HLA-Z,
POM121L6P, RP11-106D4.3, ZNF29P, RP11-263C24.3, RP11-775L16.1, IGHV3-11, CLK3P2, TRAV18, NDUFB4P8, DUX4L16, RP11-777F6.3, AC141272.1, RP11-322D14.1, GTF2IP6, C6orf58, KRT8P3, TAS1R3, RP11-49K24.5, TMEM256P2, KRTAP5-4, CIMIP2C, ZDHHC20P4, FMR1NB, HPR, RP11-361M10.3,
TAS2R43, HMGB1P45, RP11-430H12.2, POM121L14P, CIAPIN1P, RNF138P1, RPL31P52, RP11-883G10.1, RP11-157F20.1, AC006946.12, RP11-403I13.10, AC008746.5, RP11-280O24.3, GTF2IP2, DMBT1, AC019181.3, IGLV1-47, FDPSP6, RP11-723O4.3, POU5F1P4, RP11-344P13.3, RPSAP43, RP11-173E2.1, RP11-792A8.3, RHOQP1,
DQX1, CAPN13, CTA-351J1.1, CHRNG, AC068134.10, RP11-532F6.2, SERPINA2, ATP8A2P3, PRDM9, C20orf204, FRMD8P1, OFD1P17, OCLM, DUX4L46, AC093838.4, ALOX12P2, RP11-23J18.1, FDPSP3, KRT72, RPL35AP21, LRRC14B, COQ10A, ATP2C2, PKHD1, SMARCE1P5,
TM4SF18, ATG9B, FOXS1, RP11-486M3.3, PPIAP20, CPNE5, WDR87, SETP3, RP11-544A12.5, NFE2L3P1, RP11-134K13.2, CTD-2062A1.2, RIMBP2, ANKRD34A, HMGB3P20, FAM185BP, IGKV3-15, CT476828.21, CT476828.5, PLSCR2, PDC, ZNF689, EFCAB8, TNFRSF13B, HM190170.1,
CRACR2B, RP11-364L4.1, ASLP1, RP4-809F4.1, C10orf71, IGHV4-31, TMEM14EP, ZNF658B, LA16C-17H1.3, ZNF586, KCNJ10, RPL3P8, IGHJ3, DDX53, FCRL2, C19orf44, GLI1, SLC7A6OS, IGHV3-23, RPSAP5, CLRN1, RPL24P7, RPL21P7, RP11-156P1.2, RPS15AP10,
CHST14, TMC1, KCTD11, ZKSCAN3, IGHV3-48, POM121L7P, ZNF461, RP4-612C19.2, OXSM, UBTFL8, UBA52P8, ZIK1, CUZD1, RP11-5P18.1, RP11-435P24.2, SFMBT1, PCDHA10, CD19, IGHJ5, LRRC56, RBM22P4, AC139085.2, RPL7AP8, USPL1, GPHRB,
ZNF571, WDR89, HMGN1P10, GRAPL, CTC-457E21.5, RP11-678L1.1, LONP2, RP11-546B8.5, RP11-130L8.3, LGALS14, RP11-564A8.4, IGHV1OR15-1, RP11-294C11.4, KRT73, TMEM25, CC2D2B, IGLJ3, ASS1P1, RP11-234N17.1, MTM1, RAET1K, SPIN3, PIF1, GOLGA8IP, PTPRCAP,
YARS2, PAX4, SLC36A3, PGAM1P5, AC012513.4, RP11-20O24.1, CNEP1R1, RNF113A, FARP2, PNPLA5, ASXL1, CDK4P1, GPR135, CCDC74BP1, RP1-140J1.4, PCGF6, RP11-763B22.3, TUBGCP6, RP11-10L12.2, CDHR2, UBE3D, NUDT16L2P, NAALADL1, MYOT, RP11-244E17.1,
ZNF860, RP11-64C12.3, NUP62CL, PTCD2, AC016582.2, PPT2, AC090958.1, PMS2P9, PPEF1, ZBTB26, ACTG1P16, ACSM6, MMP20, RP11-109L13.1, ANKRD20A2P, ZNF304, PPIAP29, CCNYL2, DUX4L19, NLRC5, RP1-278E11.3, RP11-99A14.1, NPAS1, ISOC1, RP11-1415C14.3,
ANKRD20A11P, A1CF, CDC40, ZNF669, NT5DC3, KCNT1, RPS26P31, AC009245.3, SPACDR, CLUL1, ZUP1, ZNF296, RP11-293I14.2, DYDC2, MPV17L2, EVPL, ZKSCAN4, ITGB7, SNTG1, RESF1, GPX6, DMBT1L1, RP11-760D2.13, RP11-124L9.1, GRM4,
HNRNPA1P22, TULP3, IGHM, XAGE5, MYCT1, RP11-460E7.8, NR1I3, AC093162.5, RP11-290L7.5, LBH, CTB-31N19.2, RP11-113D6.10, RPL23AP55, ZNF407, ZDHHC22, HNF4G, CHEK2, HTR2A, RPS4XP7, SMPD4P1, NSL1, MITD1, ENPP7P1, KBTBD3, GAPDHP68
